# GO0043277 apoptotic cell clearance

Organism: Homo sapiens
Source: miEAA, miRWalk GO mature

microRNAs (24):
hsa-miR-1-3p, hsa-miR-124-3p, hsa-miR-125a-5p, hsa-miR-138-5p, hsa-miR-142-3p, hsa-miR-155-5p, hsa-miR-192-5p, hsa-miR-196a-5p, hsa-miR-199b-5p, hsa-miR-205-5p, hsa-miR-215-5p, hsa-miR-218-5p, hsa-miR-26b-5p, hsa-miR-30a-5p, hsa-miR-32-5p, hsa-miR-335-5p, hsa-miR-338-5p, hsa-miR-34a-5p, hsa-miR-375-3p, hsa-miR-545-3p, hsa-miR-613, hsa-miR-615-3p, hsa-miR-7-5p, hsa-miR-9-5p
